Neurodevelopmental Disorder with Hypotonia, Dysmorphic Facies, and Skin Abnormalities
Rattus norvegicus, Rat Genome Database disease ontology annotations

An autosomal recessive disorder characterized by severe global developmental delay with impaired intellectual development and poor or absent speech. Affected individuals have dysmorphic facies, including large abnormally shaped ears and strabismus, hypotonia, and dry skin with keratosis pilaris. Caused by homozygous or compound heterozygous mutation in the PGM2L1 gene on chromosome 11q13.

Identifier: DOID:9003945
Synonyms: NEDHFS
Parent terms: is a Facies; is a Skin Abnormalities; is a Neurodevelopmental Disorders; is a Muscle Hypotonia
Evidence codes: ISO sequence orthology

Genes annotated directly (1):
- Pgm2l1 (phosphoglucomutase 2-like 1): ISO from OMIM; ISO from ClinVar PMID:25741868
